Organism: Homo sapiens
Source: Probes & Drugs

Targets (5):
- CASP1 (caspase 1): inhibitor; biochemical pActivity 7.3
- CASP3 (caspase 3): inhibitor; biochemical pActivity 8.3
- CASP4 (caspase 4): inhibitor; biochemical pActivity 6.52
- CASP5 (caspase 5): inhibitor; biochemical pActivity 6.7
- CASP7 (caspase 7): inhibitor; biochemical pActivity 7.89

Compound: M826
